Disease: paracoccidioidomycosis
Species: Rattus norvegicus
Database: Alliance of Genome Resources disease annotations
Description: A primary systemic mycosis that results in systemic fungal infection located in mucosa, located in lymph nodes, located in bone, located in skin or located in lungs, has material basis in Paracoccidioides brasiliensis.
Identifier: DOID:12662
Synonyms: mucocutaneous-lymphangitic paracoccidioidomycosis; paracoccidioidal mycosis; paracoccidioidomycoses; South American blastomycosis
Parent terms: is a cutaneous mycosis; is a primary systemic mycosis; is a bone disease; is a cellulitis; is a lung disease; is a lymph node disease
Evidence codes: IEA electronic annotation

Associated genes (8):
- Cfb (complement factor B): marker via orthology, IEA based on CFB (Hsa)
- Il18 (interleukin 18): marker via orthology, IEA based on IL18 (Hsa)
- Il1b (interleukin 1 beta): marker via orthology, IEA based on IL1B (Hsa)
- Il1rl1 (interleukin 1 receptor-like 1): marker via orthology, IEA based on IL1RL1 (Hsa)
- Il33 (interleukin 33): marker via orthology, IEA based on IL33 (Hsa)
- RT1-Db1 (RT1 class II, locus Db1): implicated via orthology, IEA based on HLA-DRB1 (Hsa)
- RT1-Db2 (RT1 class II, locus Db2): implicated via orthology, IEA based on HLA-DRB1 (Hsa)
- Tnf (tumor necrosis factor): implicated via orthology, IEA based on TNF (Hsa)
